PMC10043000-41598 2023 30904 MOESM1 ESM.docx-1-Down-regulated DEGs 1
Homo sapiens, Enrichr library Rummagene signatures

Study: PMC10043000
Set type: gene sets mined from supplementary tables of open-access papers
Resource: https://rummagene.com/

Labelled down (53):
ZNF12, PDE6H, UBE2NL, ZNF347, KCNH1, USP39, MICAL2, PSMD7, MAP2K4, XPC, TMEM168, KCNA4, CHGB, ZNF160, GPR63, STAR, ZMAT4, ACTR3B, LRP2BP, EIF2S1, SNRPA, COPS3, SERPINF1, MMP25, RPS7,
DHCR24, UBE2N, HARS2, UBE2L5, FAM216A, POLR2C, CYRIA, RBFOX1, SPINT2, ATP5F1C, CDC37L1, GPRASP1, COX5B, HNRNPA0, USP9Y, UBE2L3, RER1, PNN, THYN1, PSME1, CA10, BDNF, UBE2V2, DYRK4, ZNF665,
PNMA8A, MRPS28, CDH13
